MP:0005508 abnormal skeleton morphology
Mus musculus, Enrichr library MGI Mammalian Phenotype 2017

Set type: genes associated with a phenotype

Genes (115):
- Fstl1 (follistatin-like 1)
- Pax1 (paired box 1)
- Hoxa2 (homeobox A2)
- Slc39a4 (solute carrier family 39 (zinc transporter), member 4)
- Fgfr3 (fibroblast growth factor receptor 3)
- Ror2 (receptor tyrosine kinase-like orphan receptor 2)
- Fgfrl1 (fibroblast growth factor receptor-like 1)
- Ext2 (exostosin glycosyltransferase 2)
- Shh (sonic hedgehog signaling molecule)
- Ext1 (exostosin glycosyltransferase 1)
- Zfand5 (zinc finger, AN1-type domain 5)
- Schip1 (schwannomin interacting protein 1)
- Ptpn2 (protein tyrosine phosphatase, non-receptor type 2)
- Igf2 (insulin-like growth factor 2)
- Eif4h (eukaryotic translation initiation factor 4H)
- Csrnp1 (cysteine-serine-rich nuclear protein 1)
- Nkx3-2 (NK3 homeobox 2)
- Dll3 (delta like canonical Notch ligand 3)
- Tent5a (terminal nucleotidyltransferase 5A)
- Rarb (retinoic acid receptor, beta)
- Gdf6 (growth differentiation factor 6)
- Hoxa3 (homeobox A3)
- Ank (progressive ankylosis)
- Amer1 (APC membrane recruitment 1)
- Il6st (interleukin 6 signal transducer)
- Ercc2 (excision repair cross-complementing rodent repair deficiency, complementation group 2)
- Med31 (mediator complex subunit 31)
- Nipbl (NIPBL cohesin loading factor)
- Mir140 (microRNA 140)
- Tiparp (TCDD-inducible poly(ADP-ribose) polymerase)
- Arid5b (AT-rich interaction domain 5B)
- Flvcr1 (feline leukemia virus subgroup C cellular receptor 1)
- Clip2 (CAP-GLY domain containing linker protein 2)
- Nsdhl (NAD(P) dependent steroid dehydrogenase-like)
- Ccp110 (centriolar coiled coil protein 110)
- Gsn (gelsolin)
- Runx3 (runt related transcription factor 3)
- Fbn1 (fibrillin 1)
- Tbx18 (T-box18)
- Wdr48 (WD repeat domain 48)
- Phospho1 (phosphatase, orphan 1)
- Runx2 (runt related transcription factor 2)
- Bmp5 (bone morphogenetic protein 5)
- Kif7 (kinesin family member 7)
- Ednrb (endothelin receptor type B)
- Gli3 (GLI-Kruppel family member GLI3)
- Csf1 (colony stimulating factor 1 (macrophage))
- Hes7 (hes family bHLH transcription factor 7)
- Pdgfra (platelet derived growth factor receptor, alpha polypeptide)
- Phex (phosphate regulating endopeptidase homolog, X-linked)
- Cebpb (CCAAT/enhancer binding protein beta)
- Man2b1 (mannosidase 2, alpha B1)
- Sh3bp2 (SH3-domain binding protein 2)
- Eif2ak3 (eukaryotic translation initiation factor 2 alpha kinase 3)
- Uros (uroporphyrinogen III synthase)
- Rara (retinoic acid receptor, alpha)
- THUMPD3-AS1
- Zfp950 (zinc finger protein 950)
- Mbtd1 (mbt domain containing 1)
- Dnmt3b (DNA methyltransferase 3B)
- Slc4a4 (solute carrier family 4 (anion exchanger), member 4)
- Nog (noggin)
- Sgpl1 (sphingosine phosphate lyase 1)
- Sik3 (SIK family kinase 3)
- Igf1 (insulin-like growth factor 1)
- Ccn3 (cellular communication network factor 3)
- Lmna (lamin A)
- Tapt1 (transmembrane anterior posterior transformation 1)
- Hapln1 (hyaluronan and proteoglycan link protein 1)
- Csf1r (colony stimulating factor 1 receptor)
- Col2a1 (collagen, type II, alpha 1)
- Gbx2 (gastrulation brain homeobox 2)
- Ano6 (anoctamin 6)
- Foxc1 (forkhead box C1)
- Atp7a (ATPase, copper transporting, alpha polypeptide)
- Ifitm5 (interferon induced transmembrane protein 5)
- Mesp2 (mesoderm posterior 2)
- Wwox (WW domain-containing oxidoreductase)
- Rarg (retinoic acid receptor, gamma)
- Prg4 (proteoglycan 4 (megakaryocyte stimulating factor, articular superficial zone protein))
- Gdf2 (growth differentiation factor 2)
- Adipoq (adiponectin, C1Q and collagen domain containing)
- Irf6 (interferon regulatory factor 6)
- Fig4 (FIG4 phosphoinositide 5-phosphatase)
- Asxl1 (ASXL transcriptional regulator 1)
- Wwtr1 (WW domain containing transcription regulator 1)
- Ptch1 (patched 1)
- Tbx15 (T-box 15)
- Ssbp3 (single-stranded DNA binding protein 3)
- Il10 (interleukin 10)
- Rel (Rel proto-oncogene, NFKB subunit)
- Col1a1 (collagen, type I, alpha 1)
- Inpp5d (inositol polyphosphate-5-phosphatase D)
- Hspg2 (perlecan (heparan sulfate proteoglycan 2))
- Gnptab (N-acetylglucosamine-1-phosphate transferase, alpha and beta subunits)
- Eda (ectodysplasin-A)
- Twsg1 (twisted gastrulation BMP signaling modulator 1)
- Col27a1 (collagen, type XXVII, alpha 1)
- Crispld2 (cysteine-rich secretory protein LCCL domain containing 2)
- Ece1 (endothelin converting enzyme 1)
- Ihh (Indian hedgehog)
- Sparc (secreted acidic cysteine rich glycoprotein)
- Cbx2 (chromobox 2)
- Ctsk (cathepsin K)
- Nabp2 (nucleic acid binding protein 2)
- Gusb (glucuronidase, beta)
- Ids (iduronate 2-sulfatase)
- Col12a1 (collagen, type XII, alpha 1)
- Zmpste24 (zinc metallopeptidase, STE24)
- Lif (leukemia inhibitory factor)
- Mitf (melanogenesis associated transcription factor)
- Bmp7 (bone morphogenetic protein 7)
- Chuk (conserved helix-loop-helix ubiquitous kinase)
- Fam20c (FAM20C, golgi associated secretory pathway kinase)
- Bmper (BMP-binding endothelial regulator)
